# LHFPL tetraspan proteins (LHFPL)

Organism: Homo sapiens
Source: HGNC gene groups

References: PMID:10329012, PMID:27916633.

Members (7):
LHFPL2 LHFPL5 LHFPL3 LHFPL6 LHFPL7 LHFPL1 LHFPL4

Identifier: HGNC group 1489
Parent terms: subgroup of Tetraspan junctional complex superfamily
